TMEM169
Homo sapiens, miEAA, miRTarBase mature

microRNAs (42):
hsa-miR-5589-3p hsa-miR-6847-3p hsa-miR-6849-3p hsa-miR-455-3p hsa-miR-215-5p hsa-miR-6781-3p hsa-miR-4433a-3p hsa-miR-33b-3p hsa-miR-6860 hsa-miR-6720-5p hsa-miR-1178-3p hsa-miR-6877-3p hsa-miR-661 hsa-miR-371a-3p hsa-miR-4768-3p hsa-miR-5189-5p hsa-miR-371b-3p hsa-miR-4537 hsa-miR-3180-5p hsa-miR-519e-3p hsa-miR-7162-3p hsa-miR-6840-3p hsa-miR-2682-3p hsa-miR-3622b-3p hsa-miR-6819-3p
hsa-miR-3622a-3p hsa-miR-515-3p hsa-miR-612 hsa-miR-219b-3p hsa-miR-544b hsa-miR-6765-3p hsa-miR-6499-3p hsa-miR-3187-5p hsa-miR-302f hsa-miR-6512-3p hsa-miR-939-3p hsa-miR-1285-3p hsa-miR-6516-5p hsa-miR-665 hsa-miR-4695-5p hsa-miR-192-5p hsa-miR-6885-3p
